# Right nucleus

Organism: Homo sapiens
Source: Enrichr library Jensen COMPARTMENTS
Set type: proteins located in a subcellular compartment
Resource: http://compartments.jensenlab.org/

Genes (15):
SMUG1, CARTPT, MTHFR, PTGS2, F7, VIM, CHAT, ACHE, SETD1A, CFP, PARG, SLC6A3, DNMT1, MAOA, OXT
